Gene list: Carfilzomib
Species: Homo sapiens
Database: Enrichr library IDG Drug Targets 2022
Set type: protein targets of a drug or compound
Resource: https://drugcentral.org/

Genes (9):
PSMB10, PSMB1, GSTO1, PSMB9, KCNH2, PSMB8, CTSB, PSMB5, PSMB2
